PMC3219211__F1
Homo sapiens, Harmonizome dataset PFOCR Pathway Figure Associations 2023

Small-molecule inhibitors in the ubiquitin-proteasome system (UPS) (Pathway Figure Optical Character Recognition, )

Study: PMC3219211
Link: https://pfocr.wikipathways.org/figures/PMC3219211__F1.html
Set type: pathway

Genes (10):
- NAE1 (NEDD8 activating enzyme E1 subunit 1)
- USP14 (ubiquitin specific peptidase 14)
- USP5 (ubiquitin specific peptidase 5)
- CDC34 (cell division cycle 34, ubiquitin conjugating enzyme)
- UCHL3 (ubiquitin C-terminal hydrolase L3)
- UCHL5 (ubiquitin C-terminal hydrolase L5)
- USP7 (ubiquitin specific peptidase 7)
- DDB1 (damage specific DNA binding protein 1)
- USP9X (ubiquitin specific peptidase 9 X-linked)
- USP8 (ubiquitin specific peptidase 8)
